Organism: Xenopus tropicalis
Source: Gene Ontology annotations
Aspect: biological process
Evidence codes: IBA biological aspect of ancestor

Genes annotated directly (1):
- nagpa (N-acetylglucosamine-1-phosphodiester alpha-N-acetylglucosaminidase): involved in, IBA

GO term: secretion of lysosomal enzymes
The controlled release of lysosomal enzymes by a cell.
Identifier: GO:0033299
Parent terms: is a protein secretion
